Organism: Homo sapiens
Source: miEAA, miRTarBase mature

microRNAs (20):
hsa-miR-219b-3p, hsa-miR-25-5p, hsa-miR-26b-5p, hsa-miR-300, hsa-miR-302f, hsa-miR-3202, hsa-miR-377-5p, hsa-miR-381-3p, hsa-miR-4468, hsa-miR-4533, hsa-miR-455-3p, hsa-miR-490-3p, hsa-miR-6086, hsa-miR-619-3p, hsa-miR-6499-3p, hsa-miR-6516-5p, hsa-miR-658, hsa-miR-6807-5p, hsa-miR-6882-5p, hsa-miR-936

microRNA set: C14orf2
